Organism: Homo sapiens
Source: TransmiR v3, ChIP-seq

Level 1: binding at a predicted promoter (2):
- hsa-mir-12136
- hsa-mir-6846

Level 2: binding at a promoter supported by high-throughput data (1):
hsa-mir-612

Transcription factor: ZNF397 (zinc finger protein 397)
